IL6 (Homo sapiens): relations recorded in curated interaction databases

IL6 interacts with CEBPB (IntAct) [PMID 27577074]; DPF3 (IntAct) [PMID 22334708]; EBF3 (IntAct) [PMID 33179750]; FAM20C (IntAct) [PMID 26091039]; HRH1 (IntAct/BioGRID) [PMID 25241761]; IL6R (BIND/IntAct/DIP/BioGRID/HPRD) [PMID 2261637, 2788034, 7744001, 7893704, 8325898, 8635575 and 14 more]; IL6ST (BIND/IntAct/DIP/HPRD) [PMID 2261637, 2788034, 7744001, 9295319, 9694899, 10427501 and 8 more]; NFKBIZ (IntAct) [PMID 26226212]; OSM (DIP) [PMID 10681548]; PTHLH (HPRD) [PMID 12000745]; RC3H1 (BioGRID) [PMID 31451648]; RELA (IntAct) [PMID 22334708]; SH3GL2 (IntAct/BioGRID/HPRD) [PMID 16169070]; SMARCA2 (IntAct) [PMID 22334708]; SORL1 (IntAct) [PMID 28265003]; SORT1 (IntAct) [PMID 25401472]; USP14 (BioGRID) [PMID 35549778]; ZBTB16 (IntAct/BioGRID/HPRD) [PMID 16169070, 25241761]; ZC3H12A (BioGRID) [PMID 29743536]; ZC3H12B (BioGRID) [PMID 30988100].